GO term: non-motile cilium assembly
Species: Mus musculus
Database: Gene Ontology annotations
Description: The aggregation, arrangement and bonding together of a set of components to form a non-motile cilium.
Identifier: GO:1905515
Synonyms: non-motile cilium formation; nonmotile cilium assembly; nonmotile cilium formation
Parent terms: is a cilium assembly
Aspect: biological process
Evidence codes: IBA biological aspect of ancestor; IDA direct assay; IEA electronic annotation; IGI genetic interaction; IMP mutant phenotype; ISO sequence orthology; ISS sequence or structural similarity

Genes annotated directly (53):
- Ahi1 (Abelson helper integration site 1): acts upstream of or within, IMP (occurs in inner medullary collecting duct) PMID:19625297
- Arl13b (ADP-ribosylation factor-like 13B): involved in, IMP PMID:21976698; IMP (part of kidney development) PMID:26582389; IBA
- Bbs1 (Bardet-Biedl syndrome 1): acts upstream of or within, IMP (occurs in olfactory epithelium) PMID:15322545; IGI with Vangl2 (occurs in cochlear outer hair cell; occurs in organ of Corti) PMID:16170314; IMP (occurs in cochlear outer hair cell; occurs in organ of Corti) PMID:16170314; IMP (occurs in chondrocyte) PMID:19195025 | involved in, IEA; IBA; ISO
- Bbs10 (Bardet-Biedl syndrome 10): involved in, IEA; ISO
- Bbs2 (Bardet-Biedl syndrome 2): acts upstream of or within, IMP (occurs in chondrocyte) PMID:19195025 | involved in, IMP PMID:18334641; IEA
- Bbs4 (Bardet-Biedl syndrome 4): acts upstream of or within, IMP (occurs in olfactory epithelium) PMID:15322545; IMP (occurs in cochlear outer hair cell; occurs in organ of Corti) PMID:16170314; IMP (occurs in brain) PMID:24695551 | involved in, IMP PMID:18334641
- C2cd3 (C2 calcium-dependent domain containing 3): involved in, ISS; IEA; ISO
- Cc2d2a (coiled-coil and C2 domain containing 2A): acts upstream of or within, IMP (occurs in fibroblast) PMID:24947469; IMP (occurs in cochlea) PMID:24947469 | involved in, IBA
- Ccdc13 (coiled-coil domain containing 13): acts upstream of or within, ISO | involved in, IBA
- Cep131 (centrosomal protein 131): acts upstream of or within, IMP (occurs in fibroblast) PMID:24415959
- Cep290 (centrosomal protein 290): acts upstream of or within, IMP (occurs in kidney medulla collecting duct epithelial cell) PMID:22832925; IMP (occurs in skeletal muscle myoblast) PMID:24927541 | involved in, IBA
- Cep350 (centrosomal protein 350): acts upstream of or within, IMP (occurs in fibroblast) PMID:17600711
- Clcn4 (chloride channel, voltage-sensitive 4): involved in, IMP PMID:26546361
- Cpap (centrosome assembly and centriole elongation protein): acts upstream of or within, IMP PMID:23213448
- Csnk1d (casein kinase 1, delta): acts upstream of or within, IMP (occurs in kidney collecting duct cell) PMID:24648492; IMP (occurs in fibroblast) PMID:24648492; IMP (occurs in retina) PMID:24648492; ISO | involved in, IBA
- Dctn1 (dynactin 1): involved in, ISS; IEA; ISO
- Disc1 (disrupted in schizophrenia 1): acts upstream of or within, IMP (occurs in fibroblast) PMID:20531939; ISO
- Dync2h1 (dynein cytoplasmic 2 heavy chain 1): acts upstream of or within, IMP (occurs in neural tube) PMID:22689656
- Enkd1 (enkurin domain containing 1): involved in, IMP PMID:35301795; IEA; ISO
- Exoc5 (exocyst complex component 5): acts upstream of or within, IMP PMID:26040895 | involved in, IMP (part of kidney development) PMID:26582389
- Fuz (fuzzy planar cell polarity protein): involved in, IMP PMID:21935430; IBA; ISO
- Gfy (golgi-associated olfactory signaling regulator): acts upstream of or within, IMP (occurs in olfactory receptor cell; occurs in olfactory epithelium) PMID:23926254
- Gorab (golgin, RAB6-interacting): acts upstream of or within, IMP PMID:26967474 | involved in, IBA
- Ift122 (intraflagellar transport 122): acts upstream of or within, IMP (occurs in keratinocyte) PMID:21703454 | involved in, IBA
- Ift140 (intraflagellar transport 140): acts upstream of or within, IMP (occurs in limb) PMID:24009529
- Ift172 (intraflagellar transport 172): acts upstream of or within, IMP (occurs in neurecto-epithelial cell; occurs in neural ectoderm) PMID:18930042; IMP (occurs in keratinocyte) PMID:21703454
- Ift52 (intraflagellar transport 52): acts upstream of or within, IMP (occurs in keratinocyte) PMID:21703454
- Ift57 (intraflagellar transport 57): acts upstream of or within, IMP (occurs in keratinocyte) PMID:21703454 | involved in, IBA
- Ift74 (intraflagellar transport 74): acts upstream of or within, IMP (occurs in keratinocyte) PMID:21703454; IMP (occurs in epidermis) PMID:21703454
- Ift80 (intraflagellar transport 80): acts upstream of or within, IMP (occurs in keratinocyte) PMID:21703454; IMP PMID:22771375; IMP (occurs in skeletal muscle myoblast) PMID:24927541; IMP (occurs in chondrocyte) PMID:26098911 | involved in, IMP (occurs in preosteoblast) PMID:26996322
- Ift88 (intraflagellar transport 88): acts upstream of or within, IMP (occurs in limb bud) PMID:16254602; IMP (occurs in corneal endothelial cell; occurs in cornea endothelium) PMID:21285373; IMP (occurs in keratinocyte) PMID:21703454; IMP (occurs in skeletal muscle myoblast) PMID:24927541 | involved in, IBA
- Intu (inturned planar cell polarity protein): acts upstream of or within, IMP (occurs in keratinocyte; occurs in hair follicle) PMID:22935613; IMP (occurs in keratinocyte) PMID:28459465
- Kcnf1 (potassium voltage-gated channel, subfamily F, member 1): involved in, IMP PMID:26546361
- Kcnj10 (potassium inwardly-rectifying channel, subfamily J, member 10): involved in, IMP PMID:26546361
- Kcnq1 (potassium voltage-gated channel, subfamily Q, member 1): involved in, IDA PMID:26546361; IMP PMID:26546361
- Kif3a (kinesin family member 3A): acts upstream of or within, IMP (occurs in dentate gyrus) PMID:18297065
- Mapre1 (microtubule-associated protein, RP/EB family, member 1): acts upstream of or within, IMP (occurs in fibroblast) PMID:17600711
- Mkks (McKusick-Kaufman syndrome): acts upstream of or within, IGI with Vangl2 (occurs in cochlear outer hair cell; occurs in organ of Corti) PMID:16170314; IMP (occurs in cochlear outer hair cell; occurs in organ of Corti) PMID:16170314; IMP (occurs in chondrocyte) PMID:19195025
- Mks1 (MKS transition zone complex subunit 1): acts upstream of or within, IMP (occurs in epithelial cell; occurs in brain ventricle) PMID:19776033; IMP (occurs in mesenchymal cell; occurs in forelimb bud mesenchyme) PMID:19776033; IMP (occurs in mesenchymal cell; occurs in lung mesenchyme) PMID:19776033; IMP (occurs in epithelial cell; occurs in neural tube) PMID:21045211; 6 more
- Nphp3 (nephronophthisis 3 (adolescent)): acts upstream of or within, IMP (occurs in kidney medulla collecting duct epithelial cell) PMID:22832925
- Pcdh15 (protocadherin 15): acts upstream of or within, IMP PMID:16481439
- Pcm1 (pericentriolar material 1): involved in, IBA; IEA
- Pibf1 (progesterone immunomodulatory binding factor 1): involved in, IEA; ISO
- Poc1a (POC1 centriolar protein A): acts upstream of or within, IMP (occurs in embryonic fibroblast) PMID:26496357
- Rpgrip1l (Rpgrip1-like): acts upstream of or within, IMP (occurs in kidney medulla collecting duct epithelial cell) PMID:22832925 | involved in, IBA
- Spag6l (sperm associated antigen 6-like): acts upstream of or within, IMP (occurs in fibroblast) PMID:26585507
- Stil (Scl/Tal1 interrupting locus): acts upstream of or within, IMP (occurs in fibroblast) PMID:22349705
- Tbc1d32 (TBC1 domain family, member 32): acts upstream of or within, IMP (occurs in neural tube) PMID:20159594 | involved in, IBA
- Tmem107 (transmembrane protein 107): involved in, IMP PMID:26595381; IBA; IEA; ISO
- Tmem17 (transmembrane protein 17): involved in, IBA; IEA; ISO
- Togaram1 (TOG array regulator of axonemal microtubules 1): involved in, ISS
- Ttc8 (tetratricopeptide repeat domain 8): involved in, IEA; IBA
- Vangl2 (VANGL planar cell polarity 2): acts upstream of or within, IGI with Bbs1 (occurs in cochlear outer hair cell; occurs in organ of Corti) PMID:16170314; IGI with Mkks (occurs in cochlear outer hair cell; occurs in organ of Corti) PMID:16170314

Genes annotated directly: involved in, IEA (4):
Cep126 Cep250 Cep89 Bbs7

Genes annotated directly: involved in, IBA (6):
- Arl13a (ADP-ribosylation factor-like 13A)
- Cc2d2b (coiled-coil and C2 domain containing 2B)
- Nphp1 (nephronophthisis 1 (juvenile) homolog (human))
- Rpgrip1 (retinitis pigmentosa GTPase regulator interacting protein 1)
- Tmem216 (transmembrane protein 216)
- Tmem80 (transmembrane protein 80)
